Organism: Homo sapiens
Source: DIANA-TarBase v9

Targets supported by HITS-CLIP (19):
- AHDC1 (AT-hook DNA binding motif containing 1)
- CNR1 (cannabinoid receptor 1)
- CTSO (cathepsin O)
- DNAH6 (dynein axonemal heavy chain 6)
- ENSG00000285827
- EPHA7 (EPH receptor A7)
- GNAI1 (G protein subunit alpha i1)
- GRM5 (glutamate metabotropic receptor 5)
- IGF2R (insulin like growth factor 2 receptor)
- KMT2A (lysine methyltransferase 2A)
- LTA4H (leukotriene A4 hydrolase)
- LTN1 (listerin E3 ubiquitin protein ligase 1)
- MMP16 (matrix metallopeptidase 16)
- OPA1 (OPA1 mitochondrial dynamin like GTPase)
- PTBP3 (polypyrimidine tract binding protein 3)
- SYT16 (synaptotagmin 16)
- TNPO1 (transportin 1)
- USP34 (ubiquitin specific peptidase 34)
- USP45 (ubiquitin specific peptidase 45)

Targets supported by HITS-CLIP, PAR-CLIP (1):
PDHA1

Targets supported by PAR-CLIP (190):
ACAP2, ADAR, ADRM1, AKAP17A, ANKRD40, ANKRD52, ANP32A, APEX1, APPL1, ARF6, ASB7, ATP2A2, ATP6V0D1, BAG3, BCLAF3, BMP2, BMPR2, BRD2, BRWD1, BTG2, C5orf24, C6orf136, CALM1, CAPN7, CAPZA1,
CARM1, CAV1, CBFB, CBX3, CCT3, CDC73, CDV3, CELF1, CERS6, CNOT7, CPS1, CPSF6, CREBZF, CSNK1D, CTDSPL2, CTNNB1, DCP1A, DDX47, DENND4C, DIPK1A, DIS3, DNMBP, DPP8, DTD2, DUSP14,
DVL1, DYRK1A, E2F5, EAF1, EED, EIF3L, ENPP4, ENSG00000284292, ETFA, FAM107B, FBXO3, FGF2, FRRS1, GJC1, GLCCI1, GOLM2, GPBP1L1, GTF2A1, GTPBP2, H4C8, HECTD1, HMGCR, HNRNPH3, HNRNPK, HSPA9,
IFRD2, IKZF5, KBTBD2, KHSRP, KLF5, KLHL28, KMT2E, KYNU, LAPTM4A, LGALSL, LRIF1, LRP6, MAF1, MAP3K3, MCUR1, MDM2, MED13L, MTX3, NDFIP2, NF1, NFKB1, NLGN2, NOTCH2, NSD1, NSUN3,
NUDT21, NUFIP2, PAK2, PCGF2, PDP2, PLEKHA1, POU2F1, PPFIA1, PPM1B, PRKAG1, PRPF8, PSMB5, PTPN1, RAB3GAP2, RAB7A, RABGAP1L, RAC1, RAD21, RB1CC1, RBBP6, RBM14, RBM26, REST, REV3L, RIC1,
RORA, RPA1, RPL15, RPS6KA3, RRN3, RUNX1, SCAF11, SDE2, SEPTIN2, SESN3, SGTB, SLC15A4, SLC35E3, SLC39A10, SMAD3, SMAD4, SMAD5, SMIM10, SNRNP200, SOS1, SOX7, SP4, SPPL3, SRSF6, SSR2,
STT3B, SYNCRIP, TAOK1, TAPBP, TCEAL9, TGFBR2, TIA1, TM7SF3, TM9SF3, TMEM245, TMEM59, TMPO, TNKS, TNRC6B, TNRC6C, TOB1, TOR1B, TP53INP1, TRIB1, TRPS1, TSC22D2, TSN, TTC19, TXLNG, UBE4A,
USP9Y, VEZF1, VEZT, VPS45, VPS54, WAC, WWTR1, XPNPEP3, YAP1, ZBTB11, ZBTB44, ZDHHC3, ZNF462, ZNF850, ZWINT

microRNA: hsa-miR-548c-5p
